Organism: Homo sapiens
Source: Enrichr library PFOCR Pathways 2023
Set type: genes read from a pathway figure of a published paper
Resource: https://pfocr.wikipathways.org/

Genes (11):
- INHA (inhibin subunit alpha)
- MPL (MPL proto-oncogene, thrombopoietin receptor)
- IL26 (interleukin 26)
- TPO (thyroid peroxidase)
- IL7 (interleukin 7)
- NODAL (nodal growth differentiation factor)
- EDA (ectodysplasin A)
- IL4 (interleukin 4)
- LIFR (LIF receptor subunit alpha)
- MSTN (myostatin)
- IL2 (interleukin 2)

Set: PMC6857915 F7
Study: PMC6857915
